interleukin-12 alpha subunit binding
Macaca mulatta, Gene Ontology annotations

Binding to the alpha subunit of interleukin-12.

Identifier: GO:0042164
Synonyms: CLMFp35 binding; IL-12A binding; IL-12p35 binding; NKSFp35 binding
Parent terms: is a interleukin-12 binding
Aspect: molecular function
Evidence codes: IBA biological aspect of ancestor; IEA electronic annotation

Genes annotated directly (1):
- IL12B (interleukin 12B): enables, IBA; IEA
